# lysosomal transport

Organism: Homo sapiens
Source: miEAA, miRPathDB GO Biological process mature

microRNAs (8):
hsa-miR-205-5p, hsa-miR-3659, hsa-miR-615-3p, hsa-miR-93-5p, hsa-miR-218-5p, hsa-miR-19a-3p, hsa-miR-9-5p, hsa-miR-424-5p
